Disease: organ system cancer
Species: Xenopus laevis
Database: Alliance of Genome Resources disease annotations
Description: A cancer that is classified based on the organ it starts in.
Identifier: DOID:0050686
Parent terms: is a cancer; is a Neoplasms by Site
Child terms with annotated genes: respiratory system cancer (714); immune system cancer (344); musculoskeletal system cancer (421); integumentary system cancer (93); head and neck cancer (103); breast cancer (707); endocrine gland cancer (1119); peritoneum cancer (2); cardiovascular cancer (53); reproductive organ cancer (791); hematologic cancer (532); nervous system cancer (477); gastrointestinal system cancer (1301); urinary system cancer (491); thoracic cancer (2)
Further genes annotated only to more specific terms: 2671
Evidence codes: IEA electronic annotation

Associated genes (1):
- il1r2.L (interleukin 1 receptor type 2 L homeolog): implicated via orthology, IEA based on IL1R2 (Hsa)
